PARN (Homo sapiens): relations recorded in curated interaction databases

PARN interacts with ABCA9 (HPRD) [PMID 11719186, 15175153]; ANKRD49 (BioGRID) [PMID 33961781]; ARHGEF1 (BioGRID) [PMID 35831314]; B9D2 (BioGRID) [PMID 33961781]; BARD1 (IntAct/BioGRID) [PMID 20379136]; BBS1 (BioGRID) [PMID 33961781]; BCOR (BioGRID) [PMID 29395067]; BRD4 (BioGRID) [PMID 32416067]; BYSL (IntAct/BioGRID) [PMID 26186194, 28514442, 33961781, 35271311]; CAPN9 (HPRD) [PMID 15231747]; CARNMT1 (IntAct/BioGRID) [PMID 26186194, 28514442]; CCNO (HPRD) [PMID 14527413]; CEBPB (BioGRID) [PMID 35831314]; CORO1B (BioGRID) [PMID 35831314]; CSNK2A1 (BioGRID) [PMID 36736316]; CSNK2A2 (BioGRID) [PMID 36736316]; CSNK2A3 (BioGRID) [PMID 36736316]; CSTF1 (BioGRID) [PMID 20379136]; CSTF2 (IntAct/BioGRID) [PMID 20379136]; CSTF3 (BioGRID) [PMID 29395067]; DACH1 (BioGRID) [PMID 29395067]; DCP2 (HPRD) [PMID 14527413]; DCPS (BioGRID) [PMID 29478914]; DDX23 (BioGRID) [PMID 34079125]; DHX37 (BioGRID) [PMID 35271311].
PARN interacts with DLST (BioGRID) [PMID 35831314]; DOK4 (BioGRID) [PMID 33961781]; DYRK1A (BioGRID) [PMID 31024071]; EIF4A3 (BioGRID) [PMID 29395067]; ELOA (BioGRID) [PMID 35831314]; ESR1 (IntAct/BioGRID) [PMID 23403292, 31527615]; ESS2 (BioGRID) [PMID 29395067]; EXOSC10 (BioGRID) [PMID 35831314]; EXOSC2 (BioGRID/HPRD) [PMID 11719186, 14527413, 35831314]; EXOSC3 (HPRD) [PMID 11719186]; EXOSC4 (BioGRID/HPRD) [PMID 14527413, 35831314]; FANCI (BioGRID) [PMID 29395067]; FOXA1 (BioGRID) [PMID 27926873]; GLMN (BioGRID) [PMID 35831314]; GRIPAP1 (BioGRID) [PMID 35831314]; H1-1 (IntAct/BioGRID) [PMID 26186194, 28514442, 33961781]; H2AC11 (BioGRID) [PMID 33961781]; H2AC13 (BioGRID) [PMID 33961781]; H2AC15 (BioGRID) [PMID 33961781]; H2AC16 (BioGRID) [PMID 33961781]; H2AC17 (BioGRID) [PMID 33961781]; H2AC4 (BioGRID) [PMID 27248496]; H2AC8 (BioGRID) [PMID 27248496]; H3C1 (BioGRID) [PMID 29395067]; H3C10 (BioGRID) [PMID 29395067].
PARN interacts with H3C11 (BioGRID) [PMID 29395067]; H3C12 (BioGRID) [PMID 29395067]; H3C2 (BioGRID) [PMID 29395067]; H3C3 (BioGRID) [PMID 29395067]; H3C4 (BioGRID) [PMID 29395067]; H3C6 (BioGRID) [PMID 29395067]; H3C7 (BioGRID) [PMID 29395067]; H3C8 (BioGRID) [PMID 29395067]; HSPA4L (BioGRID) [PMID 35831314]; ILF3 (BioGRID) [PMID 29395067]; JMJD1C (BioGRID) [PMID 29395067]; KHSRP (BioGRID) [PMID 15175153]; KIAA0408 (BioGRID) [PMID 33961781]; KRR1 (BioGRID) [PMID 33961781]; LGI2 (BioGRID) [PMID 33961781]; LMNA (BioGRID) [PMID 32344865]; LUC7L2 (BioGRID) [PMID 33961781]; MAGEB2 (BioGRID) [PMID 33961781]; MAPKAPK2 (BioGRID) [PMID 20932473]; MASTL (BioGRID) [PMID 29395067]; MCMBP (BioGRID) [PMID 35831314]; MDC1 (IntAct/BioGRID) [PMID 29656893]; MED17 (BioGRID) [PMID 33961781]; MND1 (BioGRID) [PMID 33961781]; MORF4L2 (BioGRID) [PMID 35831314].
PARN interacts with MPHOSPH6 (BIND/IntAct/HPRD) [PMID 15231747]; MYC (BioGRID) [PMID 36424410]; NBR1 (BioGRID) [PMID 33226137]; NCBP1 (IntAct) [PMID 20379136]; NCOR1 (BioGRID) [PMID 29395067]; NCOR2 (BioGRID) [PMID 29395067]; NFIC (BioGRID) [PMID 29395067]; NIFK (BioGRID) [PMID 34079125]; NOP56 (BioGRID) [PMID 34079125]; NUP43 (BioGRID) [PMID 37689310]; NXF1 (BioGRID) [PMID 29395067]; OGA (BioGRID) [PMID 35831314]; PABPC1 (IntAct) [PMID 17595167]; PALS2 (BioGRID) [PMID 15231747]; PARP1 (BioGRID) [PMID 34079125]; PDHA1 (BioGRID) [PMID 35831314]; PDP1 (HPRD) [PMID 14527413]; PIGF (BioGRID) [PMID 33961781]; POLR1G (BioGRID) [PMID 34079125]; PPP3CA (BioGRID) [PMID 35831314]; PRKN (BioGRID) [PMID 35509820]; PRR3 (BioGRID) [PMID 33961781]; PSG1 (BioGRID) [PMID 26186194]; PURG (BioGRID) [PMID 33961781]; RAF1 (IntAct) [PMID 37045861].
PARN interacts with RBM19 (BioGRID) [PMID 33961781]; RBM5 (BioGRID) [PMID 29395067]; RNF40 (BioGRID) [PMID 29395067]; RPL23A (BioGRID) [PMID 33961781]; RPL26L1 (BioGRID) [PMID 33961781]; RPL27A (BioGRID) [PMID 33961781]; RPL31 (BioGRID) [PMID 34079125]; RPS11 (BioGRID) [PMID 35271311]; RPS13 (BioGRID) [PMID 33961781]; RPS15A (BioGRID) [PMID 29395067]; RPS16 (BioGRID) [PMID 33961781]; RPS24 (BioGRID) [PMID 34079125]; RPS6 (IntAct/BioGRID) [PMID 29568061, 34079125]; RPS6KB1 (BioGRID) [PMID 35831314]; RRP12 (BioGRID) [PMID 29395067]; RYBP (BioGRID) [PMID 33961781]; SERBP1 (BioGRID) [PMID 33961781]; SHLD2 (BioGRID) [PMID 30154076]; SIRT1 (BioGRID) [PMID 29395067]; SIRT7 (BioGRID) [PMID 22586326]; SLC4A1AP (BioGRID) [PMID 29395067]; SLX9 (BioGRID) [PMID 29395067, 34780483, 35271311]; SMC5 (IntAct) [PMID 36373674]; SMG7 (BioGRID) [PMID 29395067]; SPATC1L (BIND/IntAct/BioGRID) [PMID 15231747].
PARN interacts with SRSF2 (BioGRID) [PMID 33961781]; SSH3 (BioGRID) [PMID 35831314]; SUMO2 (BioGRID) [PMID 19394292]; SURF6 (BioGRID) [PMID 33961781]; TAX1BP1 (BioGRID) [PMID 33545068]; TEAD4 (IntAct/BioGRID) [PMID 26186194, 28514442, 33961781]; TERF2IP (BioGRID) [PMID 34079125]; TP53 (BioGRID) [PMID 32807901]; TP53BP1 (IntAct/BioGRID) [PMID 29656893]; TRIM67 (BioGRID) [PMID 36215168]; TRPS1 (BioGRID) [PMID 29395067]; TSR1 (IntAct/BioGRID) [PMID 28514442, 35271311]; TULP3 (IntAct/BioGRID) [PMID 28514442, 33961781]; TXNL1 (BioGRID) [PMID 35831314]; UBAC1 (BioGRID) [PMID 35831314]; UBE3C (BioGRID) [PMID 33961781]; UGGT2 (BioGRID) [PMID 33961781]; UPF1 (BioGRID/HPRD) [PMID 14527413, 35831314]; UPF2 (BioGRID/HPRD) [PMID 14527413, 35831314]; UPF3A (BioGRID) [PMID 14527413]; UPF3B (BioGRID/HPRD) [PMID 14527413, 35831314]; UTP14A (BioGRID) [PMID 29395067, 35271311]; WHAMMP3 (BioGRID) [PMID 33961781]; XRN1 (BioGRID) [PMID 35831314]; XRN2 (BioGRID) [PMID 35831314].
PARN interacts with YEATS2 (BioGRID) [PMID 29395067]; ZBTB21 (BioGRID) [PMID 29395067]; ZBTB44 (BioGRID) [PMID 33961781]; ZC3HAV1 (IntAct/DIP) [PMID 21876179]; ZKSCAN8 (BioGRID) [PMID 33961781]; ZNF330 (BioGRID) [PMID 34079125]; ZNF677 (BioGRID) [PMID 33961781]; ZRANB1 (BioGRID) [PMID 35944360]; ZSCAN18 (BioGRID) [PMID 29395067].
PARN is in a complex with DCP2 (CORUM) [PMID 14527413]; EXOSC10 (CORUM) [PMID 14527413]; EXOSC2 (CORUM) [PMID 14527413]; EXOSC4 (CORUM) [PMID 14527413]; UPF1 (CORUM) [PMID 14527413]; UPF2 (CORUM) [PMID 14527413]; UPF3B (CORUM) [PMID 14527413]; XRN1 (CORUM) [PMID 14527413]; XRN2 (CORUM) [PMID 14527413].